# increased circulating interleukin-1 beta level

Organism: Mus musculus
Source: Mouse Genome Informatics, Mammalian Phenotype annotations of single-gene genotypes

increased in the amount in the blood of an interleukin-1 subtype that is synthesized as an inactive membrane-bound pro-protein on monocytes, macrophages and other cells; proteolytic processing of the precursor form by caspase 1 results in release of the active form of interleukin-1beta from the membrane

Genes whose perturbation gives this phenotype (38):
- Adamdec1 (ADAM-like, decysin 1): Adamdec1<tm1Dgen>/Adamdec1<tm1Dgen> PMID:27226416
- Atg16l1 (autophagy related 16 like 1): Atg16l1<tm1.1Mvlc>/Atg16l1<tm1.1Mvlc> PMID:24553140
- Brd2 (bromodomain containing 2): Brd2<Gt(RRT234)Byg>/Brd2<+> PMID:19883376
- C3ar1 (complement component 3a receptor 1): C3ar1<tm1Raw>/C3ar1<tm1Raw> PMID:11067891; C3ar1<tm1Raw>/C3ar1<tm1Raw> PMID:15383607
- Colgalt2 (collagen beta(1-O)galactosyltransferase 2): Colgalt2<tm1.1Hwei>/Colgalt2<tm1.1Hwei> PMID:30355948
- Ctse (cathepsin E): Ctse<tm1Kjy>/Ctse<tm1Kjy> PMID:14769879
- Cybb (cytochrome b-245, beta polypeptide): Cybb<tm1Din>/Cybb<tm1Din> PMID:27096368
- Dusp11 (dual specificity phosphatase 11 (RNA/RNP complex 1-interacting)): Dusp11<Gt(BB0198)Wtsi>/Dusp11<Gt(BB0198)Wtsi> PMID:32796023
- Gt(ROSA)26Sor (gene trap ROSA 26, Philippe Soriano): Gt(ROSA)26Sor<tm2.1(CAG-PSTPIP1*)Dtg>/Gt(ROSA)26Sor<+> PMID:23293022
- Ifngr1 (interferon gamma receptor 1): Ifngr1<tm1Agt>/Ifngr1<tm1Agt> PMID:31964735
- Il10 (interleukin 10): Il10<tm1Cgn>/Il10<tm1Cgn> PMID:18650318
- Il10ra (interleukin 10 receptor, alpha): Il10ra<tm1.2Jack>/Il10ra<tm1.2Jack> PMID:19941312
- Il1r1 (interleukin 1 receptor, type I): Il1r1<tm1Imx>/Il1r1<tm1Imx> PMID:11994477
- Il27ra (interleukin 27 receptor, alpha): Il27ra<tm1Mak>/Il27ra<tm1Mak> PMID:15004160
- Lacc1 (laccase domain containing 1): Lacc1<tm1a(KOMP)Wtsi>/Lacc1<tm1a(KOMP)Wtsi> PMID:27478939; Lacc1<em3Arkr>/Lacc1<em3Arkr> PMID:27478939; Lacc1<em4Arkr>/Lacc1<em4Arkr> PMID:27478939
- Ldlr (low density lipoprotein receptor): Ldlr<tm1Her>/Ldlr<tm1Her> PMID:18410513
- Lif (leukemia inhibitory factor): Lif<tm1Stw>/Lif<tm1Stw> PMID:9651226
- Mefv (Mediterranean fever): Mefv<tm5.1(MEFV)Chae>/Mefv<tm5.1(MEFV)Chae> PMID:21600797
- Mep1a (meprin 1 alpha): Mep1a<tm1Bond>/Mep1a<tm1Bond> PMID:19262505
- Mir146 (microRNA 146): Mir146<tm1.1Bal>/Mir146<tm1.1Bal> PMID:21555486; Mir146<tm2.1Bal>/Mir146<tm2.1Bal> PMID:21555486
- Ncoa3 (nuclear receptor coactivator 3): Ncoa3<tm1Jxu>/Ncoa3<tm1Jxu> PMID:17349961
- Nfe2l2 (nuclear factor, erythroid derived 2, like 2): Nfe2l2<tm1Ywk>/Nfe2l2<tm1Ywk> PMID:12101242
- Nlrp3 (NLR family, pyrin domain containing 3): Nlrp3<tm3.1Hhf>/Nlrp3<+> PMID:22558291
- Pcsk1 (proprotein convertase subtilisin/kexin type 1): Pcsk1<tm1Dfs>/Pcsk1<tm1Dfs> PMID:22396549
- Prf1 (perforin 1 (pore forming protein)): Prf1<tm1Sdz>/Prf1<tm1Sdz> PMID:23160464
- Ptpn6 (protein tyrosine phosphatase, non-receptor type 6): Ptpn6<me-B2>/Ptpn6<me-B2> PMID:21435452
- Rab27a (RAB27A, member RAS oncogene family): Rab27a<ash>/Rab27a<ash> PMID:23160464
- Rubcn (RUN domain and cysteine-rich domain containing, Beclin 1-interacting protein): Rubcn<em1Dgre>/Rubcn<em1Dgre> PMID:27096368
- Sectm1a (secreted and transmembrane 1A): Sectm1a<em1Gcfa>/Sectm1a<em1Gcfa> PMID:32170929
- Socs2 (suppressor of cytokine signaling 2): Socs2<tm1Wehi>/Socs2<tm1Wehi> PMID:22562833
- Stx11 (syntaxin 11): Stx11<tm1.2Ics>/Stx11<tm1.2Ics> PMID:23160464
- Tbk1 (TANK-binding kinase 1): Tbk1<tm1.1Lex>/Tbk1<tm1.1Lex> PMID:20651301
- Thbd (thrombomodulin): Thbd<tm2.1Emc>/Thbd<tm2.1Emc> PMID:12208873; Thbd<tm1Wlr>/Thbd<tm1Wlr> PMID:11557684
- Timd4 (T cell immunoglobulin and mucin domain containing 4): Timd4<tm1Kuch>/Timd4<tm1Kuch> PMID:27096368
- Tnfaip8l2 (tumor necrosis factor, alpha-induced protein 8-like 2): Tnfaip8l2<tm1Yhcn>/Tnfaip8l2<tm1Yhcn> PMID:18455983
- Trim31 (tripartite motif-containing 31): Trim31<em1Cya>/Trim31<em1Cya> PMID:27929086
- Vsig4 (V-set and immunoglobulin domain containing 4): Vsig4<tm1Gne>/Vsig4<tm1Gne> PMID:30662948
- Yod1 (YOD1 deubiquitinase): Yod1<em1Smoc>/Yod1<em1Smoc> PMID:38789414

Identifier: MP:0008641
Synonyms: increased circulating catabloin level; increased circulating IL-1 beta level; increased circulating IL-1b level; increased circulating Il1b level
Parent terms: is a increased circulating interleukin-1 level; is a abnormal circulating interleukin-1 beta level
